HILS1 human tf ARCHS4 coexpression
Homo sapiens, Enrichr library ARCHS4 TFs Coexp

Set type: genes whose expression correlates most with the named gene across public RNA-seq samples
Resource: http://amp.pharm.mssm.edu/archs4

Genes (299):
AC004987.9, AC005077.14, ACKR5, ACSBG2, ACTL7A, ACTL7B, ACTRT2, ADAM6, AGAP13P, AKAP1, AKAP3, AKAP4, AKNAD1, AL121578.7, ANKRD30BP3, ANKRD53, ANTXRL, AP2A1, AXDND1, BOD1L2, BPIFA3, C10orf120, C10orf62, C11orf42, C16orf78,
C16orf82, C20orf141, C20orf173, C21orf140, C22orf46P, C2orf78, C3orf22, CABS1, CALR3, CAPZA3, CBY2, CCDC136, CCDC185, CCDC187, CCDC188, CCDC196, CCDC54, CCDC63, CCDC9, CDK11A, CFAP144P1, CH507-42P11.2, CIMAP1D, CLK2P1, COX8C,
CPAP, CRISP2, CST13P, CTA-246H3.8, CTAGE1, CTB-134H23.2, CTD-2008P7.6, CYP11B1, DCAF1, DNAJB3P, DNAJB8, DNAJC4, DRICH1, DUSP21, EIF4BP8, ELOA2, ERICH2, ETNK2, EVX1, EVX2, FAM153A, FAM153B, FAM186A, FAM187B, FAM209A,
FAM238B, FAM90A1, FBXO39, FNDC8, FSCB, FSCN1P1, FUNDC2P2, GARIN1A, GARIN1B, GARIN2, GARIN3, GARIN4, GARIN5B, GARIN6, GGN, GIGYF2, GOLGA2P6, GOLGA2P9, GOLGA6B, GOLGA6C, GOLGA6D, GOLGA6L10, GOLGA6L17P, GOLGA6L2, GOLGA6L22,
GOLGA6L3P, GOLGA6L5P, GOLGA6L6, GOLGA6L7, GOLGA8F, GOLGA8G, GOLGA8K, GOLGA8O, GOLGA8T, GTF2IP12, GTF2IP20, GTSF1L, H1-7, HCN4, HDAC11, HLA-F, HMGB4, HNRNPLP2, HOMER2P1, HOMER2P2, HSFY1P1, HSFY2, HSPA1L, IQCF4P, KIF2B,
LELP1, LINC01347, LMNTD2, LOXHD1, LRRC37A11P, LRRC37A3, LRRC74A, LRTM3, MARCHF10, MEX3B, MROH5, MROH7, MS4A14, MS4A6E, MTRNR2L11, MYH7B, NEFHP1, NPIPB4, NPIPB6, NSUN4, ODF1, ODF2, OR2H1, OR7E101P, OR7E156P,
OXCT2, OXCT2P1, PCSK4, PGK2, PPP1R2C, PRM1, PRM2, PRM3, PRNT, PROCA1, PRR30, PRSS37, PRSS58, RAD21L1, RGPD3, RGS22, RNASE11, RNASEH1P2, RNF133, RNF148, RNF151, RP11-100G15.12, RP11-1023L17.2, RP11-104H15.12, RP11-114H24.2,
RP11-1379J22.7, RP11-160C18.2, RP11-244K5.6, RP11-249L12.1, RP11-24M17.5, RP11-261C10.7, RP11-266L9.3, RP11-274B21.2, RP11-291L22.9, RP11-294C11.11, RP11-360D2.1, RP11-384K6.6, RP11-402G3.5, RP11-403F21.4, RP11-404K5.2, RP11-457D20.2, RP11-483E23.2, RP11-486O13.5, RP11-526D8.7, RP11-527L4.9, RP11-566K19.5, RP11-578F21.4, RP11-613H2.1, RP11-632K20.6, RP11-726G1.1,
RP11-727F15.14, RP11-798K23.3, RP11-823P9.3, RP11-848G14.5, RP11-91K8.4, RP11-974F13.5, RP11-98J23.1, RP13-254B10.1, RP4-816N1.8, RP5-860F19.8, RTP5, SEPTIN4, SLC35G6, SLC6A10P, SLFNL1, SMCP, SMKR1, SOX30, SPACA3, SPACA4, SPANXD, SPANXN2, SPANXN5, SPATA12, SPATA3,
SPATA31A1, SPATA31A3, SPATA31A5, SPATA31C1, SPATA31C2, SPATA31D1, SPATA31D3, SPATA31D4, SPATA31D5P, SPATA31E1, SPATA31F1, SPATA31F2P, SPATA32, SPATC1, SPDYE10, SPEM1, SPEM2, SPPL2C, SPZ1, SRRM5, ST6GALNAC2, STPG3, SUMO1P1, TBATA, TBC1D26,
TBC1D28, TBC1D29P, TBC1D3, TBC1D3B, TBC1D3F, TBC1D3G, TBC1D3P1, TBC1D3P2, TCP11, TEKT5, TEX38, TEX44, TEX55, TEX56P, TMCO5A, TMCO5B, TMEM191A, TMEM191B, TMEM191C, TMEM31, TMPRSS4, TNP1, TNP2, TP53TG5, TPD52L3,
TPPP2, TRIM17, TRIM42, TRMT5, TSKS, TSPAN16, TSSK1B, TSSK2, TSSK3, TSSK6, TTLL8, TXNDC2, U51561.1, UBE2U, UBL4B, UBQLN3, UBQLNL, USP6, VN1R32P, ZBTB47, ZDHHC19, ZMYND15, ZNF513, ZSWIM9
